Organism: Homo sapiens
Source: Human Phenotype Ontology gene annotations

Genes with this phenotype in their diseases (1):
- BACH2 (BACH transcriptional regulator 2): immunodeficiency 60 (OMIM:618394, 3/3)

Phenotype: Decreased total basophil count
Abnormal decrease of absolute number of basophils in the blood, per microliter, compared to a reference range for a given sex and age-group.
Identifier: HP:0031808
Synonyms: Decreased basophil count
Parent terms: is a Abnormal total basophil count
